# PMC8695320-mmc4.xlsx-MAFA-AS1-Interactor2 MAFA

Organism: Homo sapiens
Source: Enrichr library Rummagene transcription factors
Set type: gene sets mined from supplementary tables of open-access papers
Resource: https://rummagene.com/

Genes (267):
AGO1, AR, ARID3A, ARNT, ARNT2, ARRB1, ASCL1, ASCL2, ASF1A, ATF1, ATF2, ATF3, ATOH1, BACH1, BCL3, BCL6, BCOR, BHLHE40, BMI1, BRCA1, BRD4, BUD13, CASP1, CBX3, CBX5,
CBX6, CBX7, CBX8, CCNT2, CDK6, CDK8, CDX2, CEBPA, CEBPB, CEBPD, CEBPZ, CENPA, CHD1, CHD2, CHD4, CHD7, CHD8, COMMD3-BMI1, CREB1, CREB3L2, CREBBP, CSNK2A1, CSNK2A3, CTBP2, CTCF,
CTCFL, CUX1, DDX5, DEK, E2F1, E2F3, E2F4, E2F6, E2F7, EBF1, EED, EFTUD2, EGLN2, EGR1, EGR2, EIF4A3, ELF1, ELK1, EOMES, EP300, ERCC6, ERG, ESR1, ESR2, ETV1,
EZH1, EZH2, FAM120A, FOS, FOSL1, FOSL2, FOXA1, FOXA2, FOXD2, FOXH1, FOXK1, FOXM1, FOXP2, GABPA, GATA1, GATA2, GATA3, GATA4, GATA6, GLI2, GREB1, GRWD1, GTF2F1, HAND1, HCFC1,
HDAC1, HDAC2, HDAC6, HDAC8, HEY1, HIF1A, HINFP, HIRA, HMGN3, HNF1B, HNF4A, HNRNPA2B1, HOXA4, HOXA5, HOXA6, HSF1, ID1, IRF1, JUN, JUNB, JUND, KAT5, KDM1A, KDM1B, KDM4A,
KDM5A, KDM5B, KLF1, KLF4, KLF5, KLF9, LEF1, MAFF, MAFK, MAX, MAZ, MBD2, MBD3, MED1, MED12, MXI1, MYOD1, NANOG, NANOGP1, NANOGP8, NCOR1, NFAT5, NFATC1, NFE2, NFIC,
NFKB1, NFYA, NIPBL, NR1H2, NR1H3, NR2F2, NR3C1, NR4A1, NR5A2, NRF1, NRIP1, NSD2, OTX2, PAX5, PBX3, PCGF2, PGR, PHF8, PML, POLR1A, POLR2A, POU2F2, POU5F1, POU5F1B, PRPF8,
PSIP1, RAD21, RB1, RBBP5, RCOR1, RELA, REST, RFX2, RFX5, RFX7, RING1, RLF, RNF2, RUNX1, RUNX1T1, RUNX2, RUNX3, RXRA, SAP30, SETDB1, SIN3A, SIRT6, SIX5, SMAD1, SMAD2,
SMAD3, SMAD4, SMARCA4, SMARCB1, SMARCC1, SMARCC2, SMC1A, SMC3, SMC4, SNAI2, SOX2, SP1, SP4, SPDEF, SPI1, SRF, SRSF1, STAG1, STAT1, STAT3, STAT4, STAT5A, SUMO2, SUPV3L1, SUZ12,
TAF1, TAF15, TAF1L, TAL1, TBL1XR1, TBP, TBXT, TCF12, TCF3, TCF4, TCF7L2, TCFL5, TEAD4, TFAP2C, TP53, TP63, TP73, TRIM28, TSHZ1, U2AF1, U2AF2, UBTF, USF1, USF2, WRNIP1,
XBP1, YBX1, YY1, ZBED4, ZBTB17, ZBTB24, ZBTB7A, ZC3H11A, ZC3H11B, ZC3H8, ZEB1, ZKSCAN1, ZMIZ1, ZNF143, ZNF263, ZNF384, ZNF598

Study: PMC8695320
